RESVERATROL
Homo sapiens, Probes & Drugs

Targets (22):
- AHR (aryl hydrocarbon receptor): biochemical pActivity 6.77
- BRPA: biochemical pActivity 4.09
- CA1 (carbonic anhydrase 1): biochemical pActivity 5.66
- CA12 (carbonic anhydrase 12): biochemical pActivity 5.09
- CA13 (carbonic anhydrase 13): biochemical pActivity 5.08
- CA14 (carbonic anhydrase 14): biochemical pActivity 5.71
- CA15: biochemical pActivity 5.59
- CA2 (carbonic anhydrase 2): biochemical pActivity 5.76
- CA3 (carbonic anhydrase 3): biochemical pActivity 5.17
- CA4 (carbonic anhydrase 4): biochemical pActivity 5.4
- CA5A (carbonic anhydrase 5A): biochemical pActivity 5.54
- CA5B (carbonic anhydrase 5B): biochemical pActivity 5.49
- CA6 (carbonic anhydrase 6): biochemical pActivity 5.06
- CA7 (carbonic anhydrase 7): biochemical pActivity 5.05
- CA9 (carbonic anhydrase 9): biochemical pActivity 5.02
- CYP1B1 (cytochrome P450 family 1 subfamily B member 1): biochemical pActivity 6.75
- ESR1 (estrogen receptor 1): biochemical pActivity 6.11
- LTA4H (leukotriene A4 hydrolase): biochemical pActivity 4.66
- MAL12: biochemical pActivity 4.62
- NQO2 (N-ribosyldihydronicotinamide:quinone dehydrogenase 2): biochemical pActivity 6.02
- RELA (RELA proto-oncogene, NF-kB subunit): biochemical pActivity 4.7
- TYR (tyrosinase): biochemical pActivity 4.97
